GO term: neuronal dense core vesicle
Species: Canis lupus familiaris
Database: Gene Ontology annotations
Description: A dense core vesicle (granule) that is part of a neuron. These vesicles typically contain neuropeptides. They can be found in all parts of neurons, including the soma, dendrites, axonal swellings (varicosities) and synaptic terminals.
Identifier: GO:0098992
Parent terms: is a dense core granule
Child terms with annotated genes: neuronal dense core vesicle lumen (4)
Aspect: cellular component
Evidence codes: IEA electronic annotation

Genes annotated directly (2):
- CHGA (chromogranin A): located in, IEA
- NPY (neuropeptide Y): located in, IEA

Genes annotated directly: is active in, IEA (9):
- ADRB2 (adrenoceptor beta 2)
- BDNF (brain derived neurotrophic factor)
- DVL1 (dishevelled segment polarity protein 1)
- GNAI2 (G protein subunit alpha i2)
- OPRD1 (opioid receptor delta 1)
- P2RX2 (purinergic receptor P2X 2)
- PDYN (prodynorphin)
- PLCB2 (phospholipase C beta 2)
- SCG2 (secretogranin II)

Further genes annotated to more specific terms (3):
- GHRL (ghrelin and obestatin prepropeptide)
- PENK (proenkephalin)
- VPS13A (vacuolar protein sorting 13 homolog A)
